congenital myasthenic syndrome 8
Danio rerio, Alliance of Genome Resources disease annotations

A congenital myasthenic syndrome characterized by autosomal recessive inheritance of prominent defects of both the pre- and postsynaptic regions and muscle weakness that has material basis in homozygous or compound heterozygous mutation in the AGRN gene on chromosome 1p.

Identifier: DOID:0110657
Synonyms: CMS8; CMSPPD; congenital myasthenic syndrome 8 with pre- and postsynaptic defects; congenital myasthenic syndrome due to agrin deficiency; congenital myasthenic syndrome, with pre- and postsynaptic defects
Parent terms: is a autosomal recessive disease; is a congenital myasthenic syndrome
Evidence codes: IEA electronic annotation

Associated genes (1):
- agrn (agrin): implicated via orthology, IEA based on AGRN (Hsa), Agrn (Mmu)
